regulation of antigen processing and presentation of peptide antigen
Homo sapiens, Harmonizome dataset GO Biological Process Annotations

Any process that modulates the frequency, rate, or extent of antigen processing and presentation of peptide antigen. (Gene Ontology, GO_0002583)

Link: http://amigo.geneontology.org/amigo/term/GO:0002583
Set type: biological process
Association: gene-biological process associations from curated gene annotations
Measurement: association by literature curation

Genes (7):
ABCB5, HLA-DOA, HLA-DOB, PYCARD, TAP2, TAPBPL, TREM2
